Disease: cystic lymphangioma
Species: Rattus norvegicus
Database: Rat Genome Database disease ontology annotations
Description: A cystic growth originating from lymphatic tissue. It is usually found in the neck, axilla, or groin.
Identifier: DOID:3081
Synonyms: Cystic Hygroma; Cystic Hygroma Colli; Cystic Hygromas; Cystic Lymphangiomas; Hygroma; Hygromas
Parent terms: is a lymphangioma
Child terms with annotated genes: Nuchal Bleb, Familial (17)
Evidence codes: ISO sequence orthology

Genes annotated directly (10):
- Ppp1cb (protein phosphatase 1 catalytic subunit beta): ISO from ClinVar PMID:25741868
- Col11a2 (collagen type XI alpha 2 chain): ISO from ClinVar PMID:22246659
- Ptpn11 (protein tyrosine phosphatase, non-receptor type 11): ISO from ClinVar PMID:11992261
- Ryr1 (ryanodine receptor 1): ISO from ClinVar PMID:25741868
- Sufu (SUFU negative regulator of hedgehog signaling): ISO from ClinVar PMID:22958902
- Neb (nebulin): ISO from ClinVar PMID:25741868
- Pik3ca (phosphatidylinositol-4,5-bisphosphate 3-kinase, catalytic subunit alpha): ISO from ClinVar PMID:15647370
- Sec23b (SEC23 B, COPII component): ISO from ClinVar PMID:19561605
- Lztr1 (leucine zipper like post translational regulator 1): ISO from ClinVar PMID:25741868
- Nipbl (NIPBL, cohesin loading factor): ISO from ClinVar PMID:15318302

Genes annotated directly: ISO from ClinVar (4):
Kmt2c, Smarcb1, Col1a1, Trio

Further genes annotated to more specific terms (10):
- Pafah1b1 (platelet-activating factor acetylhydrolase 1b, regulatory subunit 1)
- Mgat2 (alpha-1,6-mannosyl-glycoprotein 2-beta-N-acetylglucosaminyltransferase)
- Cftr (CF transmembrane conductance regulator)
- Cbl (Cbl proto-oncogene)
- Ascc1 (activating signal cointegrator 1 complex subunit 1)
- Arid1a (AT-rich interaction domain 1A)
- Sos1 (SOS Ras/Rac guanine nucleotide exchange factor 1)
- Nkx2-5 (NK2 homeobox 5)
- Cdc42 (cell division cycle 42)
- Piezo1 (piezo-type mechanosensitive ion channel component 1)
